Organism: Homo sapiens
Source: MSigDB 2026.2.Hs, GO molecular function

Members (29):
PDE3B, PDE2A, CNP, PDE7B, PDE6G, PDE11A, PDE10A, PDE4D, PDE6A, PDE1C, PDE1B, PDE1A, PDE9A, PDE4B, MPPED1, PDE8A, PDE6B, PDE5A, PDE7A, PRUNE1, ADPRM, ENPP1, PDE3A, PDE4A, MPPED2,
PDE8B, PDE6H, PDE6C, PDE4C

Gene set: GOMF_CYCLIC_NUCLEOTIDE_PHOSPHODIESTERASE_ACTIVITY
cyclic-nucleotide phosphodiesterase activity
Exact source: GO:0004112
